GO term: primitive streak formation
Species: Danio rerio
Database: Gene Ontology annotations
Description: The developmental process pertaining to the initial formation of the primitive streak from unspecified parts. The primitive streak is a ridge of cells running along the midline of the embryo where the mesoderm ingresses. It defines the anterior-posterior axis.
Identifier: GO:0090009
Parent terms: is a anatomical structure formation involved in morphogenesis; part of gastrulation with mouth forming second; part of anterior/posterior axis specification
Aspect: biological process
Evidence codes: ISS sequence or structural similarity

Genes annotated directly (1):
- lhx1a (LIM homeobox 1a): involved in, ISS
